KIAA0513
Homo sapiens, miEAA, miRTarBase mature

microRNAs (104):
hsa-miR-106a-5p, hsa-miR-106b-5p, hsa-miR-1207-5p, hsa-miR-1225-3p, hsa-miR-1247-3p, hsa-miR-1249-5p, hsa-miR-1253, hsa-miR-1468-3p, hsa-miR-17-5p, hsa-miR-1827, hsa-miR-20a-5p, hsa-miR-20b-5p, hsa-miR-219b-3p, hsa-miR-302a-3p, hsa-miR-302b-3p, hsa-miR-302c-3p, hsa-miR-302d-3p, hsa-miR-302e, hsa-miR-302f, hsa-miR-3148, hsa-miR-3174, hsa-miR-3190-5p, hsa-miR-338-3p, hsa-miR-3609, hsa-miR-3675-3p,
hsa-miR-3689d, hsa-miR-372-3p, hsa-miR-373-3p, hsa-miR-375-3p, hsa-miR-377-5p, hsa-miR-3919, hsa-miR-3929, hsa-miR-3978, hsa-miR-4433a-3p, hsa-miR-4435, hsa-miR-4478, hsa-miR-4510, hsa-miR-4511, hsa-miR-4649-3p, hsa-miR-4670-3p, hsa-miR-4684-5p, hsa-miR-4695-5p, hsa-miR-4722-5p, hsa-miR-4731-3p, hsa-miR-4736, hsa-miR-4762-3p, hsa-miR-4763-3p, hsa-miR-4768-3p, hsa-miR-4779, hsa-miR-4786-5p,
hsa-miR-4796-3p, hsa-miR-4801, hsa-miR-485-5p, hsa-miR-5186, hsa-miR-5189-3p, hsa-miR-518a-5p, hsa-miR-519d-3p, hsa-miR-520a-3p, hsa-miR-520b-3p, hsa-miR-520c-3p, hsa-miR-520d-3p, hsa-miR-520e-3p, hsa-miR-520f-3p, hsa-miR-526b-3p, hsa-miR-527, hsa-miR-548ah-5p, hsa-miR-548aj-5p, hsa-miR-548aw, hsa-miR-548b-3p, hsa-miR-548f-5p, hsa-miR-548g-5p, hsa-miR-548x-5p, hsa-miR-592, hsa-miR-6086, hsa-miR-6124,
hsa-miR-6127, hsa-miR-6129, hsa-miR-6130, hsa-miR-6133, hsa-miR-6134, hsa-miR-636, hsa-miR-6499-3p, hsa-miR-6516-5p, hsa-miR-665, hsa-miR-6731-5p, hsa-miR-6760-5p, hsa-miR-6771-3p, hsa-miR-6797-5p, hsa-miR-6799-5p, hsa-miR-6808-5p, hsa-miR-6825-3p, hsa-miR-6832-5p, hsa-miR-6851-5p, hsa-miR-6869-5p, hsa-miR-6880-5p, hsa-miR-6884-5p, hsa-miR-6893-5p, hsa-miR-7150, hsa-miR-7160-5p, hsa-miR-765,
hsa-miR-7847-3p, hsa-miR-8085, hsa-miR-93-5p, hsa-miR-940
